Disease: exudative vitreoretinopathy 6
Species: Rattus norvegicus
Database: Alliance of Genome Resources disease annotations
Description: An exudative vitreoretinopathy that has material basis in heterozygous mutation in the ZNF408 gene on chromosome 11p11.2.
Identifier: DOID:0111410
Synonyms: EVR6
Parent terms: is a exudative vitreoretinopathy; is a autosomal dominant disease
Evidence codes: IEA electronic annotation

Associated genes (1):
- Znf408 (zinc finger protein 408): implicated via orthology, IEA based on ZNF408 (Hsa)
